GO term: cell tip
Species: Canis lupus familiaris
Database: Gene Ontology annotations
Description: The region at the end of the longest axis of a cylindrical or elongated cell.
Identifier: GO:0051286
Synonyms: cell end
Parent terms: is a cell pole
Child terms with annotated genes: growing cell tip (1)
Aspect: cellular component
Evidence codes: IEA electronic annotation; ISS sequence or structural similarity

Genes annotated directly (5):
- DES (desmin): located in, IEA; ISS
- GPR179 (G protein-coupled receptor 179): is active in, IEA
- GRM6 (glutamate metabotropic receptor 6): is active in, IEA
- LRIT3 (leucine rich repeat, Ig-like and transmembrane domains 3): is active in, IEA
- SLC32A1 (solute carrier family 32 member 1): located in, IEA
